GO term: cellular response to cation stress
Species: Candida albicans SC5314
Database: Gene Ontology annotations
Description: Any process that results in a change in state or activity of a cell (in terms of movement, secretion, enzyme production, gene expression, etc.) as a result of cation stress, an increase or decrease in the concentration of positively charged ions in the environment.
Identifier: GO:0071473
Parent terms: is a response to cation stress; is a cellular response to salt stress
Aspect: biological process
Evidence codes: IMP mutant phenotype

Genes annotated directly (1):
- CMP1 (calcineurin catalytic subunit A): acts upstream of or within, IMP PMID:12753189; IMP PMID:12933882; IMP PMID:16790813
